Organism: Homo sapiens
Source: miEAA, miRBase Seed family mature

microRNAs (1):
- hsa-miR-6871-3p

microRNA set: AGCACCC
